Gene list: Pustulosis Of Palms And Soles
Species: Homo sapiens
Database: Harmonizome dataset DisGeNET Gene-Disease Associations
Link: https://www.disgenet.org/browser/0/1/0/C0030246
Set type: disease
Association: gene-disease associations curated from genetic association studies
Measurement: genetic association by data aggregation from genome-wide association and other genetic association studies

Genes (73):
AP1S3, APOE, ATG16L1, CAMP, CARD14, CARM1, CAT, CFB, CP, CRP, CSF2, CSF3, CSMD1, CYP2S1, ERAP1, FBXL19, FGFR3, GJB2, HCAR2, HLA-A, HLA-C, IFIH1, IFNLR1, IL12B, IL13,
IL17A, IL17RA, IL19, IL1B, IL1RN, IL20, IL22, IL23A, IL23R, IL24, IL36RN, IL4, IL6, LCE3B, LCE3C, LCE3D, LCN2, LTA, MKI67, NFKBIA, NOS2, PCNA, PPARG, PTTG1, REL,
REN, RIGI, RNF114, RUNX3, S100A7, SERPINB8, SMAD7, SOD2, STAT3, TAGAP, TGFA, TNF, TNFAIP3, TNIP1, TP53, TRAF3IP2, TYK2, TYMS, VEGFA, VNN1, VNN2, ZC3H12C, ZNF816
